Organism: Mus musculus
Source: miEAA, GO Annotations indirect mature

microRNAs (5):
- mmu-miR-124-3p
- mmu-miR-133a-3p
- mmu-miR-155-5p
- mmu-miR-31-5p
- mmu-miR-9-5p

microRNA set: Rho GDP-dissociation inhibitor binding (GO:0051022)
